# PMC3504431 F1

Organism: Homo sapiens
Source: Enrichr library PFOCR Pathways 2023
Set type: genes read from a pathway figure of a published paper
Resource: https://pfocr.wikipathways.org/

Genes (12):
- TSC2 (TSC complex subunit 2)
- DEPTOR (DEP domain containing MTOR interacting protein)
- PDK1 (pyruvate dehydrogenase kinase 1)
- GRB10 (growth factor receptor bound protein 10)
- IRS2 (insulin receptor substrate 2)
- IRS1 (insulin receptor substrate 1)
- ULK1 (unc-51 like autophagy activating kinase 1)
- TSC1 (TSC complex subunit 1)
- MLST8 (MTOR associated protein MLST8)
- RICTOR (RPTOR independent companion of MTOR complex 2)
- RHEB (Ras homolog, mTORC1 binding)
- MTOR (mechanistic target of rapamycin kinase)

Study: PMC3504431
